Relations of Homo sapiens SMIM12 in curated interaction databases, through Pathway Commons

SMIM12 interacts with AIFM1 (IntAct/BioGRID) [PMID 29568061, 34079125]; AKAP1 (BioGRID) [PMID 34079125]; APOO (BioGRID) [PMID 32877691]; ATP2A1 (BioGRID) [PMID 34079125]; B3GAT1 (BioGRID) [PMID 34079125]; BCAP31 (BioGRID) [PMID 34079125]; CKAP4 (BioGRID) [PMID 34079125]; COX14 (IntAct/BioGRID) [PMID 29568061]; COX4I1 (IntAct/BioGRID) [PMID 29568061, 34079125]; DERL1 (BioGRID) [PMID 34079125]; ELAVL1 (BioGRID) [PMID 19322201]; ELOVL5 (BioGRID) [PMID 34079125]; HNF4A (BIND) [PMID 14988562]; HSD17B11 (BioGRID) [PMID 34079125]; HSD3B7 (BioGRID) [PMID 34079125]; IL36A (IntAct/BioGRID) [PMID 28514442]; IMMP1L (IntAct/BioGRID) [PMID 31617661]; LAMP2 (IntAct) [PMID 32814053]; MTCH1 (BioGRID) [PMID 32877691]; OMA1 (IntAct) [PMID 31617661]; PARL (IntAct/BioGRID) [PMID 31617661]; PHB2 (BioGRID) [PMID 34079125]; PRPF40A (IntAct) [PMID 32814053]; PXMP2 (BioGRID) [PMID 34079125]; RAB5C (BioGRID) [PMID 34079125].
SMIM12 interacts with RHOT2 (BioGRID) [PMID 32877691]; RPN2 (BioGRID) [PMID 34079125]; SCO1 (IntAct/BioGRID) [PMID 29568061]; SEC61B (BioGRID) [PMID 32788342, 34079125]; SEC62 (BioGRID) [PMID 34079125]; SFXN1 (IntAct/BioGRID) [PMID 29568061, 34079125]; SH3GLB1 (IntAct) [PMID 32814053]; SLC25A12 (BioGRID) [PMID 32877691]; SLC25A51 (BioGRID) [PMID 32877691]; SSR1 (BioGRID) [PMID 34079125]; ST7 (BioGRID) [PMID 29395067]; TIMM29 (BioGRID) [PMID 32877691]; TMT1A (BioGRID) [PMID 34079125]; USB1 (IntAct/BioGRID) [PMID 26496610]; VRK1 (IntAct/BioGRID) [PMID 28514442].